Organism: Saccharomyces cerevisiae S288C
Source: Gene Ontology annotations
Aspect: cellular component
Evidence codes: IDA direct assay

Genes annotated directly (2):
- YGR109W-A (gag protein): located in, IDA PMID:15956549
- YIL082W: located in, IDA PMID:15956549

GO term: retrotransposon nucleocapsid
A complex of the retrotransposon RNA genome, reverse transcriptase, integrase, and associated molecules required for reproduction and integration of the retrotransposon into the host genome; the main structural molecule of the nucleocapsid is often a gag protein homolog.
Identifier: GO:0000943
Synonyms: Virus-like particle; VLP
Parent terms: is a cellular anatomical structure; part of nucleus
